TG(22:5(4Z,7Z,10Z,13Z,16Z)/18:0/20:4(8Z,11Z,14Z,17Z))
Homo sapiens, Harmonizome dataset HMDB Metabolites of Enzymes

Link: http://www.hmdb.ca/metabolites/HMDB54936
Set type: metabolite
Association: protein-metabolite associations by manual literature curation
Measurement: association by literature curation

Genes (34):
APOA1 APOA4 APOA5 APOB APOC3 APOE CD36 CEL CES1 CETP CPT1A CPT1B CPT2 DGAT1 DGAT2 LIPA LIPC LIPE LIPF LIPG LPL MGLL MOGAT1 MOGAT2 MOGAT3
MTTP P4HB PLB1 PNLIP PNLIPRP1 PNLIPRP2 PNPLA3 PNPLA4 SLC27A1
